Organism: Sus scrofa
Source: Gene Ontology annotations
Aspect: biological process
Evidence codes: IBA biological aspect of ancestor; IEA electronic annotation; ISS sequence or structural similarity

Genes annotated directly (1):
- SLC9A1 (solute carrier family 9 member A1): involved in, IBA; IEA; ISS

Genes annotated directly: involved in, IBA (14):
- CA2 (carbonic anhydrase 2)
- SLC4A9 (solute carrier family 4 member 9)
- SLC9A4 (solute carrier family 9 member A4)
- SLC4A10 (solute carrier family 4 member 10)
- SLC4A3 (solute carrier family 4 member 3)
- SLC9A8 (solute carrier family 9 member A8)
- GPR39 (G protein-coupled receptor 39)
- SLC9C1 (solute carrier family 9 member C1)
- LOC100737927 (adenylate cyclase type 10)
- SLC4A7 (solute carrier family 4 member 7)
- SLC4A8 (solute carrier family 4 member 8)
- ATP6AP1L (ATPase H+ transporting accessory protein 1 like)
- SLC4A1 (solute carrier family 4 member 1)
- SLC4A4 (solute carrier family 4 member 4)

Genes annotated directly: involved in, IBA; IEA (5):
- ADCY10 (adenylate cyclase 10)
- SLC9A3 (solute carrier family 9 member A3)
- SLC9A5 (solute carrier family 9 member A5)
- SLC9A6 (solute carrier family 9 member A6)
- SLC9A9 (solute carrier family 9 member A9)

Genes annotated directly: involved in, IEA (4):
ATP1A4, HVCN1, LACC1, SLC26A6

Further genes annotated to more specific terms (27):
ATP6V0D1 CFTR ATP6V1B2 CLN6 ATP6V0D2 RAB39A SLC26A3 CLN3 PPT1 SLC7A11 LAMP1 LAMP2 TMEM175 VMA12 VMA22 ATP6V0A2 SLC45A2 ATP6AP2 TPCN2 OCA2 SNAPIN CLN5 ATP6V1H TCIRG1 GPHRA
RAB38 RAB20

GO term: regulation of intracellular pH
Any process that modulates the internal pH of a cell, corresponding to a change in hydrogen ion concentration.
Identifier: GO:0051453
Synonyms: cell pH regulation; cellular hydrogen ion homeostasis; cellular pH regulation; pH regulation in cell; proton homeostasis; regulation of cell pH
Parent terms: is a regulation of pH; is a intracellular monoatomic cation homeostasis; is a regulation of biological quality
Child terms with annotated genes: intracellular pH reduction (22); intracellular pH elevation (7)
